# CDADC1

Organism: Homo sapiens
Source: miEAA, miRTarBase mature

microRNAs (44):
- hsa-miR-519b-3p
- hsa-miR-454-3p
- hsa-miR-4729
- hsa-miR-6890-5p
- hsa-miR-5584-3p
- hsa-miR-16-5p
- hsa-miR-1343-5p
- hsa-miR-148a-5p
- hsa-miR-4665-5p
- hsa-miR-107
- hsa-miR-6870-5p
- hsa-miR-939-5p
- hsa-miR-655-5p
- hsa-miR-15b-5p
- hsa-miR-103a-3p
- hsa-miR-625-5p
- hsa-miR-3666
- hsa-miR-5010-5p
- hsa-miR-497-5p
- hsa-miR-4723-5p
- hsa-miR-15a-5p
- hsa-miR-106a-3p
- hsa-miR-4295
- hsa-miR-4525
- hsa-miR-519a-3p
- hsa-miR-7157-5p
- hsa-miR-6086
- hsa-miR-301a-3p
- hsa-miR-301b-3p
- hsa-miR-130a-3p
- hsa-miR-6081
- hsa-miR-3675-5p
- hsa-miR-377-5p
- hsa-miR-1275
- hsa-miR-7111-5p
- hsa-miR-6838-5p
- hsa-miR-5698
- hsa-miR-124-3p
- hsa-miR-130b-3p
- hsa-miR-4310
- hsa-miR-519c-3p
- hsa-miR-4477a
- hsa-miR-195-5p
- hsa-miR-424-5p
